Organism: Homo sapiens
Source: Human Protein Atlas

Genes (79):
NIBAN2 TNFSF13 NOD2 LMNB1 CPM PKM NPLOC4 TMEM176A CD1D ASB13 HNMT HEXB CLPB RUSC2 LGALS1 CTSH S100A10 LRP1 SPR TNFRSF10B FOLR2 MAP3K20 ACVRL1 CYBB CPVL
MARVELD1 CD163 ADGRD1 SELENBP1 SLC1A3 MSL3 OTUB2 ARPIN ARF5 LTAP1 TMEM176B MGST1 RASSF4 LRMDA ASGR2 IFI30 GAS2L3 LGALS2 CD33 CRTAP JPH4 ADAM15 EIF4A1 ASGR1 VIM
GPD2 BLVRB ZNF385A SULT1A3 KCNK13 SIGLEC1 ALOX15B TYK2 CLIC2 ACSS2 ATP5F1B VSIG4 UQCRFS1 CYP2S1 ADORA2B ARHGEF10L SLC22A16 HTR7 RTN1 GAPDH MACROH2A2 OAZ1 POTEF RETN ENSG00000257767
STAB1 AK4 PID1 GPER1

Gene class: Blood expression cluster 26: Monocytes - Plasma membrane proteins
